# RNA methyltransferase activity

Organism: Candida tropicalis MYA-3404
Source: Gene Ontology annotations
Aspect: molecular function
Evidence codes: IEA electronic annotation

Catalysis of the transfer of a methyl group from a donor to a nucleoside residue in an RNA molecule.

Genes annotated directly: enables, IEA (4):
- TRM2 (Trm2p)
- CTRG_00317 (tRNA (guanosine(18)-2'-O)-methyltransferase)
- CTRG_00733 (uncharacterized protein)
- CTRG_01627 (uncharacterized protein)

Further genes annotated to more specific terms (5):
- ABD1 (mRNA (guanine-N7)-methyltransferase)
- CTRG_00433 (tRNA (guanine46-N7)-methyltransferase)
- CTRG_01418 (RNA polymerase specificity factor)
- DIM1 (putative dimethyladenosine transferase)
- CTRG_00396 (tRNA (cytosine-5-)-methyltransferase)

Identifier: GO:0008173
Parent terms: is a methyltransferase activity; is a catalytic activity, acting on RNA
Child terms with annotated genes: mRNA methyltransferase activity (1); tRNA methyltransferase activity (4); rRNA methyltransferase activity (2)
